platelet-derived growth factor binding
Homo sapiens, Harmonizome dataset GO Molecular Function Annotations 2025

Interacting selectively and non-covalently with platelet-derived growth factor. (Gene Ontology, GO_0048407)

Link: http://amigo.geneontology.org/amigo/term/GO:0048407
Set type: molecular function
Association: gene-molecular function associations from curated gene annotations
Measurement: association by literature curation

Genes (11):
COL1A1 COL1A2 COL2A1 COL3A1 COL4A1 COL5A1 COL6A1 PDGFA PDGFB PDGFRA PDGFRB
